Organism: Homo sapiens
Source: ChEA3 tissue library, heart
Content: genes co-expressed with the factor in samples of this tissue

Co-expressed genes (300):
RP11-44N17.1, GAPDHP37, GAPDHP44, CHGA, GAPDHP29, GAPDHP63, RP11-147K6.2, FGF4, GAPDHP46, DLL3, WNT3A, CTC-458A3.1, HPDL, CER1, TBX6, GAL, HMX1, MSGN1, MIXL1, PYDC1, EVX1, TNS4, DKK4, CRYGD, MEPE,
RPSAP11, SHISAL2B, FGF17, RP11-543B16.2, TBXT, ETV4, RP11-166J22.1, GRP, NTS, CYP26A1, RPL10L, C1orf94, SP5, EEF1A1P17, TMEM132D, TUBB8P6, RP11-126D17.1, PDE6G, RP11-356M20.1, MESP2, NOTUM, GSC, OR52A1, GAPDHP65, RP11-538P18.1,
C19orf84, EPHA1, SEMG1, ZIC2, RPS23P7, RPL7AP38, CAPG, RPS4XP19, RPL34P33, RIPPLY2, RP11-759L5.2, VRTN, ZFP42, TMPRSS11E, RP11-440K22.1, CTD-2311M21.2, RPSAP28, RP1-146I3.1, LZTS1, RPS15AP9, KCNF1, DPEP3, GNG4, PALM3, DMRTB1,
TUBB8B, RP11-307I14.2, AC068137.13, RP11-104D3.2, LLNLF-173C4.2, EPHX3, RPL17P20, MIR9-1HG, RP11-389O22.4, KCNQ2, UBE2SP2, LHX1, RP11-229A12.2, SUSD3, MESP1, RAX, MAGEB17, GLIPR1L1, TUBB2B, RP11-343B5.1, LGALS7B, RTBDN, RPSAP53, WNT8A, CD164L2,
CYP2S1, UBBP1, RP11-388B24.4, SMIM24, EOMES, RP11-214N15.5, CLIC1P1, CKMT1A, LSR, SPATA16, CTB-147C22.3, KRTCAP3, RPS4XP21, CDC20P1, TAGLN3, PRR23D1, ARHGAP40, RP11-28P17.3, RP11-204K16.1, ASS1P6, HMGA1P1, GAPDHP51, LARGE2, BCL2L12, MMP9,
FOXH1, CPNE9, SNCB, SLC32A1, RPL4P3, RP11-864N7.2, FZD10, CRYGEP, RP11-313E4.1, GPR143, RPL7P5, EEF1A1P15, GRM4, FGF19, BTF3P7, NKX1-2, KDF1, KRT8P5, HTR3A, RPL17P51, RP1-182O16.1, SEPHS1, CKMT1B, CARMIL2, RIT2,
BARX1, AP1M2, CLDN3, RPL12P21, RP11-296A18.5, DRD5, SNAI1, EEF1A1P34, RHOV, PDCL2, PGK1P2, CLDN7, CLDN6, UNC5A, DPPA2, RP11-329A14.2, AC104076.2, AC016712.2, RRP9, MATK, CDC20, PTPRN, CRABP1, KRT16P1, RP4-803A2.1,
KB-1683C8.1, AC009413.2, PRSS8, AC019097.7, KLK8, AC108039.1, SYT5, PRELID1P1, KREMEN2, RP11-672L10.5, RPS3AP22, RP11-458F8.3, ADGRG5, RPL29P2, PKMYT1, RP3-406A7.1, RP11-347C18.1, TERT, EEF1A1P38, LEFTY1, CBLC, GABRQ, SFN, RTP1, RPS7P6,
GRB7, MROH3P, RPS8P3, ALDOAP1, FBXL16, CNGA4, FBXO2, ACTBP2, SOCS1, RPS15AP25, CTD-2061E19.1, KCNK17, NPM1P50, CTB-85P21.1, CALB1, HMGA1, EBI3, AC018738.2, DLX2, AC104131.1, POTEKP, NCAN, TUBB2A, RP11-490K7.1, SLC25A3P1,
RP4-765C7.2, NUDT15, GUCA1A, COX5BP1, SOX14, AF165138.7, ALDOAP2, CRIPTO, RFPL2, EEF1A1P7, SPINT1, KRT16P2, FOXA3, RP11-451J24.1, SPANXC, ZNF165, ADGRB1, TCERG1L, ADRA2C, C1QL2, HSPA8P8, VSTM2B, POU5F1, FCHO1, HMGA1P6,
AC114755.4, GABRA5, MATN4, HTR2C, FAM120A2P, TRBC2, RP1-228H13.1, AADACL3, PPIAP31, AC092569.2, TEX19, PADI3, SPANXD, RPL18P13, EEF1A1P12, MAGEA2B, RTN4R, CRB3, LCK, NECAB2, PKP3, CCDC92B, DBNDD1, RBPJL, CDX1,
LHFPL4, SLC7A10, L1TD1, RPL7AP66, CRYBB1, RP3-486I3.4, RPL3P2, RPSAP31, TUBB3, FAM220CP, NUTM1, RPL10P1, HHLA1, PRR23D2, GBX2, RPL21P13, FAM131B, HLA-G, NANOGP8, RP11-481K9.4, RP11-240B13.2, DCAF12L1, EEF1A1P24, ECEL1, PEBP1P2

Transcription factor: CDX4 (caudal type homeobox 4)
